Organism: Macaca mulatta
Source: Gene Ontology annotations
Aspect: molecular function
Evidence codes: IBA biological aspect of ancestor; IEA electronic annotation

Genes annotated directly (4):
- HDHD2 (haloacid dehalogenase like hydrolase domain containing 2): enables, IEA; IBA
- LHPP: enables, IEA; IBA
- PHOSPHO2: enables, IBA; IEA
- PXYLP1: enables, IBA; IEA

Genes annotated directly: enables, IEA (68):
- A0A5F8A479
- A0A5F8ATV9
- ACP1
- ACP2
- ACP3
- ALPI
- ALPL
- ATF6 (activating transcription factor 6)
- ATP1A1 (ATPase Na+/K+ transporting subunit alpha 1)
- CTDNEP1
- CTDSP1
- CTDSP2
- CTDSPL
- CTDSPL2
- DUSP10
- DUSP11
- DUSP12
- DUSP13B
- DUSP15
- DUSP16
- DUSP18
- DUSP23
- DUSP26
- DUSP29
- DUSP4
- DUSP5
- ENPP1 (ectonucleotide pyrophosphatase/phosphodiesterase 1)
- EPHX2 (epoxide hydrolase 2)
- EPM2A
- FBP1 (fructose-bisphosphatase 1)
- FBP2 (fructose-bisphosphatase 2)
- FIG4 (FIG4 phosphoinositide 5-phosphatase)
- INPP4A (inositol polyphosphate-4-phosphatase type I A)
- INPP5A (inositol polyphosphate-5-phosphatase A)
- INPP5B (inositol polyphosphate-5-phosphatase B)
- INPP5D (inositol polyphosphate-5-phosphatase D)
- INPP5E (inositol polyphosphate-5-phosphatase E)
- INPP5F (inositol polyphosphate-5-phosphatase F)
- INPP5J (inositol polyphosphate-5-phosphatase J)
- INPP5K (inositol polyphosphate-5-phosphatase K)
- INPPL1
- LOC694255 (uncharacterized LOC694255)
- MDP1
- MINPP1
- NEDD8 (NEDD8 ubiquitin like modifier)
- NT5C (5', 3'-nucleotidase, cytosolic)
- OCRL (OCRL inositol polyphosphate-5-phosphatase)
- PAPSS2 (3'-phosphoadenosine 5'-phosphosulfate synthase 2)
- PDXP
- PGP
- PHOSPHO1
- PPP1CA
- PPP5C
- PRUNE1 (prune exopolyphosphatase 1)
- PTEN
- PTPRJ
- PTPRM
- PUDP (pseudouridine 5'-phosphatase)
- SACM1L
- SH3BP1 (SH3 domain binding protein 1)
- SLC11A1 (solute carrier family 11 member 1)
- SSH1
- SSH2
- SSH3
- SYNJ1 (synaptojanin 1)
- SYNJ2 (synaptojanin 2)
- THNSL2 (threonine synthase like 2)
- TINF2 (TERF1 interacting nuclear factor 2)

Genes annotated directly: enables, IBA (7):
PANK4, DUSP28, DCPH1, F7BNB2, NT5DC2, PTPDC1, NT5DC1

Further genes annotated to more specific terms (200):
PTPN13, RPRD1A, PLPP5, MTMR14, PPA1, PLPPR1, PDP2, DUSP19, ILKAP, DUSP1, DUSP22, PTPN3, MTMR3, PTPRO, DNAJC6, ANGEL1, PFKFB3, A0A1D5RJ78, LOC693756, PPP3CA, EYA1, PTP4A1, A0A1D5QN23, MTMR2, UBLCP1,
BCKDK, PLPP6, PPM1K, SKP1, TAB1, PP2D1, IMPA1, PLPP7, G6PC1, PTPRK, LOC114675532, PPM1E, PTPRA, GAK, DUSP3, PTPRZ1, DUSP14, PPP2R2A, A0A5F7ZPL9, NT5DC4, LOC715687, DUSP7, PTPRE, CDC25C, DUSP9,
PPP6C, NT5E, PPM1H, C12orf5, IMPA2, CDKN3, G6PC3, UBASH3B, PPM1G, DUSP8, BPNT2, RPRD1B, PPP1R3E, PTPA, PTPRN, INPP1, NT5C3B, ACP6, PPM1D, APTX, CPPED1, PTPRQ, PPP2R1A, INPP4B, PIP4P1,
MTMR1, PTPN9, PLPPR5, SSU72, PPP2CB, NT5C3A, SGPP2, PTP4A3, PDP1, CDC14A, MTM1, PPM1N, PPM1L, PLPP1, A0A5F7ZIA4, NOCT, PPP3CB, PPP2CA, ENOPH1, PTPRH, DUSP6, TNS1, PPP1CC, PPEF1, HTT,
PTPN11, PHLPP1, TIGAR, MTMR8, ANGEL2, PALD1, PPP1R3D, CDC14C, PTPRB, RPAP2, MTMR6, PNKP, EYA2, NT5C1A, PPP4C, PTPN5, PTPRC, PTPN21, DXO, BPNT1, HDDC2, PLPP2, PHLPP2, PFKFB4, PTPRF,
CDC14B, A0A1D5QU76, PHPT1, PPP1CB, NT5M, CDC25B, PTPN7, MTMR7, PPM1A, CTDP1, PPA2, PPM1M, SGPP1, PTPRG, PPP3CC, CDC25A, NT5C2, PTPRS, PFKFB2, RNGTT, RIPK1, PTPRR, PTPN6, PLPPR3, PTPMT1,
F7HB91, G6PC2, PTPN23, PLPPR4, NT5C1B, PTPN18, LPIN2, TNS3, EYA3, LPIN1, PPP3R1, PLPP3, ACP5, PTPRN2, PTPN12, PPEF2, PTPN22, PTPN20, EYA4, ACP7, PPM1F, PTP4A2, LPIN3, PTPN14, DUSP21,
PGAM5, PIP4P2, PLPP4, PFKFB1, NANP, PTPRU, LCK, PTPN2, PTPRT, PTPN1, PPTC7, PSPH, PPM1B, PLPPR2, STYXL2, TNS2, TIMM50, MTMR4, PTPN4, CCND2, MIER2, A0A5F8AGB5, DUSP2, PPM1J, PTPRD

GO term: phosphatase activity
Catalysis of the hydrolysis of a phosphoric monoester, releasing a phosphate.
Identifier: GO:0016791
Synonyms: phosphoric monoester hydrolase activity
Parent terms: is a phosphoric ester hydrolase activity
Child terms with annotated genes: sn-glycerol 1-phosphatase activity (1); acid phosphatase activity (6); alkaline phosphatase activity (2); polynucleotide 5'-phosphatase activity (3); phosphoprotein phosphatase activity (178); nucleotidase activity (14); phosphatidylglycerophosphatase activity (1); phosphoglycolate phosphatase activity (2); NADP phosphatase activity (1); carbohydrate phosphatase activity (17); pyridoxal phosphatase activity (3); 10-hydroxy-9-(phosphonooxy)octadecanoate phosphatase activity (1); bisphosphoglycerate 3-phosphatase activity (2); L-phosphoserine phosphatase activity (2); thiamine phosphate phosphatase activity (1); lipid phosphatase activity (19); sn-glycerol 3-phosphatase activity (1); acireductone synthase activity (2); polynucleotide 3'-phosphatase activity (1); glycerol-2-phosphatase activity (2); N-acylneuraminate-9-phosphatase activity (1); lysophosphatidic acid phosphatase activity (5); phosphocholine phosphatase activity (2); phosphoethanolamine phosphatase activity (2); inositol phosphate phosphatase activity (19); phosphatidylinositol phosphate phosphatase activity (29); dihydrosphingosine-1-phosphate phosphatase activity (2); 3',5'-nucleotide bisphosphate phosphatase activity (1); NADPH phosphatase activity (1); fructose-1-phosphatase activity (2); RNA 2',3'-cyclic phosphatase activity (2); RNA 2'-phosphatase activity (1); pseudouridine 5'-phosphatase activity (1)
